Gene list: LINC01979
Species: Homo sapiens
Database: Enrichr library lncHUB lncRNA Co-Expression
Set type: genes whose expression correlates most with the named gene across public RNA-seq samples
Resource: https://amp.pharm.mssm.edu/lnchub/

Genes (100):
ADAP1 ADAT3 AKAP1 ANKRD40CL ANKS4B ANO9 ASCL2 ATP10B B3GNT3 BAIAP2L2 BCL2L14 BCL2L15 CALML4 CAPN10 CAPN15 CDC42EP5 CDCA7 CDH17 CDX1 CDX2 CLCN2 COX19 CYP2S1 DGAT1 EFNA2
ENTPD6 EPCAM EPHB2 EPS8L3 FGFR4 FOXD2 FUT2 FUT3 FUT4 FUT5 GATA6 GMDS GPR35 GPX2 GRIN2D GUCY2C HDHD3 HKDC1 HNF1A HNF4A HNF4G HPDL IL22RA1 KRTAP5-1 LGALS4
LLGL2 LY6G6E LY6G6F MGAT4B MISP MNX1 MST1R MUC13 MYH14 MYO7B NEK3 NOXO1 NR1I2 NRARP OMP PDSS1 PDX1 PIP5K1B PKP2 PLEKHG6 PLS1 POF1B PROSER1 PRR15L PRXL2B
R3HDML REPIN1 RNF43 SEMA4G SLC26A6 SLC35E4 SLCO4A1 SMAGP SPACA4 SPATA2 SPIRE2 STPG4 TAS2R38 TMEM150B TMEM238 TMEM45B TMEM54 TMEM63A TOR4A TPRN TRABD2A TRIM15 TSPAN8 VIL1 ZFPM1
